Set: Kimura disease
Species: Homo sapiens
Database: Enrichr library Rare Diseases AutoRIF Gene Lists
Set type: genes associated with a disease
Resource: https://amp.pharm.mssm.edu/geneshot/

Genes (112):
ABO, ACE, ACR, ADIPOQ, AFP, AHR, AIDA, ANG, APOE, APP, ARC, BAD, BAX, BCR, BDNF, BID, BIRC5, BRAF, C2, C3, CA1, CA2, CAD, CASP3, CCK,
CCL2, CCL4, CCL5, CCR5, CD14, CD163, CD2, CD28, CD34, CD4, CD40, CD44, CD68, CD7, CDK5, CEACAM5, COIL, CRP, DBP, DMD, EGFR, ERBB2, FABP1, FAS, FEV,
FGF2, FOS, FOXP3, GAL, GAN, GFAP, GPT, HBA1, HLA-A, HLA-B, HLA-C, HLA-DPB1, HLA-DQB1, HLA-DRB1, HP, ICAM1, IDE, IL10, IL17C, INA, ITCH, KIT, KL, KRAS, MAPT,
MBP, MICA, MIP, MKI67, MPO, MTOR, MYC, NAV1, NES, NMS, NODAL, NOTO, PAH, PCNA, PINK1, POMC, PRKN, PTEN, PVR, REN, RHO, RUNX1, SCGB3A2, SCN5A, SCT,
SMAD2, SRC, SRI, STAT1, TG, TGFB1, TLE5, TLR4, TNF, TP53, TTPA, URAHP
